Organism: Homo sapiens
Source: miEAA, miRPathDB Reactome mature

microRNAs (35):
hsa-miR-6839-3p hsa-miR-6822-3p hsa-miR-629-5p hsa-miR-6802-5p hsa-miR-296-3p hsa-miR-363-5p hsa-miR-6745 hsa-miR-99b-3p hsa-miR-6766-5p hsa-miR-98-5p hsa-miR-100-5p hsa-miR-1293 hsa-miR-4766-5p hsa-miR-1306-3p hsa-miR-1911-5p hsa-miR-1276 hsa-miR-5004-3p hsa-miR-31-5p hsa-miR-133a-5p hsa-miR-5693 hsa-miR-572 hsa-miR-99a-3p hsa-miR-760 hsa-miR-193b-3p hsa-miR-4507
hsa-miR-652-3p hsa-miR-6756-5p hsa-miR-615-3p hsa-miR-3940-5p hsa-miR-8057 hsa-miR-34a-5p hsa-miR-4483 hsa-miR-146a-3p hsa-miR-6748-5p hsa-miR-138-5p

microRNA set: Meiosis
